Compound: GNE-6893
Species: Homo sapiens
Database: Probes & Drugs

Targets (9):
- MINK1 (misshapen like kinase 1): biochemical pActivity 8.44
- LRRK2 (leucine rich repeat kinase 2): biochemical pActivity 7.51
- TNIK (TRAF2 and NCK interacting kinase): biochemical pActivity 8.64
- MAP4K3 (mitogen-activated protein kinase kinase kinase kinase 3): biochemical pActivity 9.14
- MAP4K4 (mitogen-activated protein kinase kinase kinase kinase 4): biochemical pActivity 8.48
- MAP4K1 (mitogen-activated protein kinase kinase kinase kinase 1): biochemical pActivity 9.8; cellular pActivity 7.78
- MAP4K2 (mitogen-activated protein kinase kinase kinase kinase 2): biochemical pActivity 8.89
- KCNH2 (potassium voltage-gated channel subfamily H member 2): biochemical pActivity 4.55
- AURKB (aurora kinase B): biochemical pActivity 7.34
